Organism: Mus musculus
Source: MSigDB 2026.2.Mm, Mammalian Phenotype Ontology

Members (388):
Grhl2, Krt14, Patz1, Set, Lasp1, Scrib, Mks1, Shroom3, Gen1, Cgn, Inpp5e, Egr1, Utp4, Trim71, Msgn1, Arpc5, Zmym2, Foxc2, Cab39, Sfmbt2, Txn2, Spint2, Ift43, Cyp26a1, Shb,
Nxn, Plpp3, Prrx1, Sall2, Hibch, Nat2, Csk, Ski, Ctnnal1, Apaf1, Ddx11, Arid1a, Fhod3, Amt, Pkmyt1, Mdfi, Alkbh1, Smad5, Nog, Ago2, Pygo2, Xrn1, Ehmt2, Vcl, Coq7,
Ppp1r35, Mesp1, Prickle1, Dnaaf2, Mbd6, Ppox, Supt20, Axin2, Sptan1, Wnt3a, Marcksl1, Gas2l2, Dact1, Plagl1, Tet1, Adnp, Map3k7, Cfl1, Tgfb1, Ccnf, Lrp2, Casp9, Atmin, Slc31a1, Crkl,
Pkd1, Sass6, Pax2, Pcsk5, Srd5a3, Ehmt1, Arl13b, Xpo1, Brap, Sufu, F2r, Deaf1, Pibf1, Pdgfra, Pcgf1, Pole2, Jarid2, Dlg5, Crebbp, Fuz, Kitl, Phactr4, Ybx1, Chp1, Slc25a32,
Itgb1, Tctn1, Ipmk, Dnmt3l, Snx13, Psmg1, Cc2d2a, Bbox1, Gldc, Cluap1, Junb, Bmp2, Kctd5, Dnmt3b, Ubc, Gatad2a, Isyna1, Dnmt1, Setd2, Lemd2, Slc30a9, Lrp6, Sestd1, Anapc15, Med12,
Fkbp8, Men1, Palld, Strap, Smg5, Mesp2, Pax3, Chchd1, Map3k4, Cript, Trim28, Ppfibp1, Csde1, Qki, Atp1b1, Pten, Kdm2b, Ptk7, Rgl1, Snx3, Zic2, Fen1, Tedc2, Kdm8, Por,
Tsc2, Sall4, Med24, Abi1, Erf, Emsy, Fdft1, Glmn, Lipt2, Ccdc160, Uggt1, Crb2, Traf4, Celsr1, Faf2, Brd1, Ift46, Arhgef7, Mthfd1, Terc, Det1, Wls, Rpl38, Dync2i2, Zfp36l1,
Ufsp2, Greb1l, Xpo5, Stk11, Dlx6, Dvl2, Nr6a1, Efna5, Pdgfc, Asf1a, Pcnp, Tsc1, Cep97, Ankmy2, Cyfip1, Unc5b, Kmt2b, Cpox, Sp8, Gli3, Ift172, Numb, Mttp, Sox4, Hus1,
Mbd4, Zic3, Calr, Zic5, Rprd2, Csnk2a1, Kif3a, Fadd, Elp1, Dhx29, Trpm6, Tfg, Larp7, Apbb2, Atp2c1, Ovol2, Ep300, Zfp148, Nalcn, Rtel1, Rad9a, Epcam, Snai2, Serpinh1, Tmem70,
Laptm4b, Rax, Uqcc3, Enpp2, Foxb1, Ptpn11, Dlc1, Tmed2, Ptpn9, Ubr2, Mgat1, Zeb1, Usp9x, Hacd2, Dnm1, Nsmce2, Zfp568, Tmem67, Zc3h11a, Znrf3, Rbm12, Rapgef2, Specc1l, Rab23, Kif3b,
Tbr1, Slc25a1, Atp1b3, Cecr2, Dsp, Rc3h1, Lmo4, Opa1, Pkn2, Gpatch8, Brca2, Stil, Med31, Pak2, Rybp, Cited2, Plxnb2, Gli2, Pccb, Kat2a, Tfb1m, Dlx5, Actg1, Fgf8, Cwc22,
Axin1, Tulp3, Ift140, Rgma, Slc25a19, Rbbp4, Vangl2, Pnpla6, Ipo9, Pip5k1c, Bcl10, Brca1, Fgfr1, Arpc1a, Ift88, Luzp1, Slc40a1, Fzd3, Nufip2, Ss18, Ift122, Dync2li1, Pigq, Hgs, Myc,
Otx2, Cdk8, Mdm4, Rere, Gt(ROSA)26Sor, Grip1, Gpr161, Suz12, Dennd1a, Tenm4, Foxp4, Alx3, Ptch1, Zfp710, Hira, Sec24b, Xrcc2, Mthfd1l, Hif1a, Ranbp1, Prrc2c, Scube1, Ehbp1, Lias, Alx1,
Frem2, Uhrf1, Fkbp1a, Urm1, Emg1, Kdm6a, Tctn2, Ndufb5, Taf12, Adar, Rraga, Nckap1, Got2, Zc3h4, Marcks, Tfap2a, Slc35b4, Lamc1, Fbxw7, Ambra1, Brd2, Tbx20, Mdh2, Aldh1a2, Chtop,
Ints10, Sp2, Msl1, Folr1, Cnnm2, Gcn1, Arhgap35, Ctu1, Fbxl5, Cdk20, Tmem132a, T, Afdn, Tcof1, Myb, Lmx1a, Alg10, Twist1, Lama5, Zeb2, Trp53bp2, Slc39a4, Gcm2, Itpk1, Tgfb2,
Hes1, Bmp4, Kdm2a, Xist, Cox18, Rad9b, Glrx3, Ift57, Rbm22, Hoxa1, Grhl3, Sec23a, Flrt3

Set: MP_ABNORMAL_NEURAL_TUBE_CLOSURE
any anomaly in the last step in the formation of the neural tube, where the paired neural folds are brought together and fuse at the dorsal midline
Exact source: MP:0003720
